Organism: Homo sapiens
Source: DisGeNET, all sources
Class: Disease or Syndrome

Score below 0.1, mostly text-mined (36):
- APOE (apolipoprotein E)
- PRKCH (protein kinase C eta)
- NOTCH3 (notch receptor 3)
- ACE (angiotensin I converting enzyme)
- AGT (angiotensinogen)
- IL6 (interleukin 6)
- NOS3 (nitric oxide synthase 3)
- REN (renin)
- SERPINA3 (serpin family A member 3)
- ABCA1 (ATP binding cassette subfamily A member 1)
- AGTR1 (angiotensin II receptor type 1)
- ALDH2 (aldehyde dehydrogenase 2 family member)
- ANGPT2 (angiopoietin 2)
- APOC3 (apolipoprotein C3)
- APOH (apolipoprotein H)
- BAD (BCL2 associated agonist of cell death)
- COL3A1 (collagen type III alpha 1 chain)
- CRP (C-reactive protein)
- EDN1 (endothelin 1)
- FBN2 (fibrillin 2)
- FOXC1 (forkhead box C1)
- GPI (glucose-6-phosphate isomerase)
- HP (haptoglobin)
- RPSA (ribosomal protein SA)
- MMP9 (matrix metallopeptidase 9)
- PLAT (plasminogen activator, tissue type)
- PLIN1 (perilipin 1)
- PON1 (paraoxonase 1)
- PTGS2 (prostaglandin-endoperoxide synthase 2)
- PTX3 (pentraxin 3)
- ABCC8 (ATP binding cassette subfamily C member 8)
- ATP6AP2 (ATPase H+ transporting accessory protein 2)
- SORBS1 (sorbin and SH3 domain containing 1)
- TNFRSF13B (TNF receptor superfamily member 13B)
- SHC2 (SHC adaptor protein 2)
- MIR1908 (microRNA 1908)

Disease: Infarction, Lacunar
UMLS: C0333559
